Disease: Social and occupational deterioration
Species: Homo sapiens
Database: DisGeNET, all sources
UMLS: C1866986
Class: Finding

Score 0.1 to 0.3 (13):
- AKT1 (AKT serine/threonine kinase 1)
- CHI3L1 (chitinase 3 like 1)
- COMT (catechol-O-methyltransferase)
- DRD3 (dopamine receptor D3)
- HTR2A (5-hydroxytryptamine receptor 2A)
- MAPT (microtubule associated protein tau)
- MTHFR (methylenetetrahydrofolate reductase)
- SYN2 (synapsin II)
- APOL2 (apolipoprotein L2)
- DISC2 (disrupted in schizophrenia 2)
- RTN4R (reticulon 4 receptor)
- APOL4 (apolipoprotein L4)
- DAOA (D-amino acid oxidase activator)
